Organism: Caenorhabditis elegans
Source: Gene Ontology annotations
Aspect: biological process
Evidence codes: IBA biological aspect of ancestor; IEA electronic annotation

Genes annotated directly (3):
- sucl-1 (Succinate--CoA ligase): involved in, IBA; IEA
- sdhd-1 (Putative succinate dehydrogenase): involved in, IBA; IEA
- sucl-2 (Succinate--CoA ligase): involved in, IBA; IEA

Genes annotated directly: involved in, IEA; IBA (11):
aco-2, dlst-1, idha-1, idhg-2, suca-1, cts-1, fum-1, idhg-1, idhb-1, mdh-2, sucg-1

Genes annotated directly: involved in, IEA (4):
sdhb-1, sdha-2, mev-1, sdha-1

Genes annotated directly: involved in, IBA (5):
- mdh-1 (Malate dehydrogenase, cytoplasmic)
- idh-1 (Isocitrate dehydrogenase)
- ogdh-1 (2-oxoglutarate dehydrogenase, mitochondrial;oxoglutarate dehydrogenase (succinyl-transferring))
- idh-2 (Isocitrate dehydrogenase)
- Y57A10A.29 (Succinate dehydrogenase assembly factor 2, mitochondrial)

GO term: tricarboxylic acid cycle
A nearly universal metabolic pathway in which the acetyl group of acetyl coenzyme A is effectively oxidized to two CO2 and four pairs of electrons are transferred to coenzymes. The acetyl group combines with oxaloacetate to form citrate, which undergoes successive transformations to isocitrate, 2-oxoglutarate, succinyl-CoA, succinate, fumarate, malate, and oxaloacetate again, thus completing the cycle. In eukaryotes the tricarboxylic acid is confined to the mitochondria. See also glyoxylate cycle.
Identifier: GO:0006099
Synonyms: citric acid cycle; Krebs cycle; oxidative TCA cycle; TCA cycle
Parent terms: is a primary metabolic process; part of aerobic respiration
